Compound: CP-547632
Species: Homo sapiens
Database: Probes & Drugs

Targets (69):
- LYN (LYN proto-oncogene, Src family tyrosine kinase): biochemical pActivity 7.0
- ITK (IL2 inducible T cell kinase): biochemical pActivity 6.4
- YES1 (YES proto-oncogene 1, Src family tyrosine kinase): biochemical pActivity 6.05
- FRK (fyn related Src family tyrosine kinase): biochemical pActivity 6.9
- BLK (BLK proto-oncogene, Src family tyrosine kinase): biochemical pActivity 6.5
- SIK3 (SIK family kinase 3): biochemical pActivity 5.81
- EIF2AK1 (eukaryotic translation initiation factor 2 alpha kinase 1): biochemical pActivity 5.45
- MAPK9 (mitogen-activated protein kinase 9): biochemical pActivity 6.0
- PHKG2 (phosphorylase kinase catalytic subunit gamma 2): biochemical pActivity 5.6
- FLT3 (fms related receptor tyrosine kinase 3): biochemical pActivity 6.22
- ROS1 (ROS proto-oncogene 1, receptor tyrosine kinase): biochemical pActivity 6.0
- FGFR1 (fibroblast growth factor receptor 1): biochemical pActivity 7.8
- BRSK1 (BR serine/threonine kinase 1): biochemical pActivity 5.2
- MET (MET proto-oncogene, receptor tyrosine kinase): biochemical pActivity 5.7
- MARK3 (microtubule affinity regulating kinase 3): biochemical pActivity 5.3
- LTK (leukocyte receptor tyrosine kinase): biochemical pActivity 6.7
- FER (FER tyrosine kinase): biochemical pActivity 5.8
- FGFR4 (fibroblast growth factor receptor 4): biochemical pActivity 6.3
- GSK3B (glycogen synthase kinase 3 beta): biochemical pActivity 7.05
- TAOK1 (TAO kinase 1): biochemical pActivity 6.5
- STK10 (serine/threonine kinase 10): biochemical pActivity 6.29
- EGFR (epidermal growth factor receptor): biochemical pActivity 5.23
- MAP4K4 (mitogen-activated protein kinase kinase kinase kinase 4): biochemical pActivity 5.94
- SRMS (src-related kinase lacking C-terminal regulatory tyrosine and N-terminal myristylation sites): biochemical pActivity 5.9
- KDR (kinase insert domain receptor): inhibitor; biochemical pActivity 7.96; cellular pActivity 8.22; drug target
- SLK (STE20 like kinase): biochemical pActivity 7.28
- CSNK1E (casein kinase 1 epsilon): biochemical pActivity 5.83
- BCR (BCR activator of RhoGEF and GTPase): biochemical pActivity 5.59
- MAPKAPK2 (MAPK activated protein kinase 2): biochemical pActivity 5.91
- TESK1 (testis associated actin remodelling kinase 1): biochemical pActivity 5.85
- FLT4 (fms related receptor tyrosine kinase 4): biochemical pActivity 7.14
- EPHB6 (EPH receptor B6): biochemical pActivity 6.65
- EPHA2 (EPH receptor A2): biochemical pActivity 6.3
- ALK (ALK receptor tyrosine kinase): biochemical pActivity 6.1
- DDR2 (discoidin domain receptor tyrosine kinase 2): biochemical pActivity 6.36
- FGFR2 (fibroblast growth factor receptor 2): biochemical pActivity 8.28
- ABL1 (ABL proto-oncogene 1, non-receptor tyrosine kinase): biochemical pActivity 6.38
- MAP4K2 (mitogen-activated protein kinase kinase kinase kinase 2): biochemical pActivity 5.96
- PDGFRA (platelet derived growth factor receptor alpha): biochemical pActivity 5.96
- ACVR1 (activin A receptor type 1): biochemical pActivity 6.4
- LCK (LCK proto-oncogene, Src family tyrosine kinase): biochemical pActivity 6.46
- SIK2 (salt inducible kinase 2): biochemical pActivity 6.04
- DDR1 (discoidin domain receptor tyrosine kinase 1): biochemical pActivity 7.17
- MARK2 (microtubule affinity regulating kinase 2): biochemical pActivity 5.4
- ACVR1B (activin A receptor type 1B): biochemical pActivity 8.4
- AURKB (aurora kinase B): biochemical pActivity 6.6
- RET (ret proto-oncogene): biochemical pActivity 7.5
- MAP3K1 (mitogen-activated protein kinase kinase kinase 1): biochemical pActivity 6.87
- ADCK1 (aarF domain containing kinase 1): biochemical pActivity 6.55
- AXL (AXL receptor tyrosine kinase): biochemical pActivity 6.2
- TGFBR1 (transforming growth factor beta receptor 1): biochemical pActivity 8.3
- MAPK14 (mitogen-activated protein kinase 14): biochemical pActivity 6.5
- MINK1 (misshapen like kinase 1): biochemical pActivity 6.6
- FYN (FYN proto-oncogene, Src family tyrosine kinase): biochemical pActivity 6.54
- MAP4K3 (mitogen-activated protein kinase kinase kinase kinase 3): biochemical pActivity 5.55
- MAP4K5 (mitogen-activated protein kinase kinase kinase kinase 5): biochemical pActivity 6.23
- PLK4 (polo like kinase 4): biochemical pActivity 5.84
- PDGFRB (platelet derived growth factor receptor beta): biochemical pActivity 5.84
- VEGFA (vascular endothelial growth factor A): biochemical pActivity 8.28; cellular pActivity 8.28
- PTK6 (protein tyrosine kinase 6): biochemical pActivity 6.1
- MST1R (macrophage stimulating 1 receptor): biochemical pActivity 6.11
- INSR (insulin receptor): biochemical pActivity 4.99
- RIPK2 (receptor interacting serine/threonine kinase 2): biochemical pActivity 6.02
- SRC (SRC proto-oncogene, non-receptor tyrosine kinase): biochemical pActivity 6.9
- FLT1 (fms related receptor tyrosine kinase 1): biochemical pActivity 7.26
- TEK (TEK receptor tyrosine kinase): biochemical pActivity 7.75
- FGFR3 (fibroblast growth factor receptor 3): biochemical pActivity 7.78
- COQ8A (coenzyme Q8A): biochemical pActivity 5.51
- AURKA (aurora kinase A): biochemical pActivity 6.2
